# BDP1

Organism: Homo sapiens
Source: miEAA, TransmiR Transcription factors precursor

microRNAs (5):
hsa-mir-4521 hsa-mir-4530 hsa-mir-4638 hsa-mir-6766 hsa-mir-760
